Gene list: cingulate gyrus, frontal part, left, superior bank of gyrus
Species: Homo sapiens
Database: Harmonizome dataset Allen Brain Atlas Adult Human Brain Tissue Gene Expression Profiles
Set type: tissue
Association: gene-tissue associations by differential expression of gene across tissues
Measurement: gene expression by microarray

High expression (54):
LINC01140 KRT1 ARHGAP25 PLCH1 VPS13D HAUS7 GLP2R ABCG5 CDK1 SH2D1B CCN2 OSR1 SEC16B HEMK1 COX11 RS1 TDO2 GOLGA6L1 JADE2 CDKN2D CSN1S1 PNPLA3 GPI ARHGEF28 UBE2Z
CENPF SLC26A4-AS1 MTCH1 SLN ATP6V1A OAZ1 ZFP64 EXOC7 PFKP LYZL4 LINC00545 DNAJC7 DDB1 GALNT11 ARMC10 TNFRSF14 WNT16 GAS2L3 GNMT ENSAP3 TOLLIP ARL4D LGMN SERINC1 LAIR2
RAB35 SNCA SEMA3A GRIK4

Low expression (183):
POLR1G, DLL4, CISH, ZCCHC10, FRAT2, RAX, POM121L4P, DCAF4L2, APOC4, ZNF428, SCNN1B, LOC90246, HAMP, BRIX1, KCND1, PYM1, NDUFS4, IFNLR1, GH1, TMIGD2, ORAI3, ZFP3, LRR1, SCARF1, TXLNGY,
FPGT, EMILIN3, PRMT6, BANF1, MB, H2AB2, CBARP, IL17C, CEACAM4, BATF, HSPB9, ADGRG2, IFT88, TP73, SNHG1, NCKAP5L, FAM201B, HELLS, C19orf44, CCDC69, POLR2J, MAP2K7, BIN3-IT1, HGC6.3, ZC3H10,
LOC400553, ZFAND6, OXT, RPRD2, VGLL2, LRRC49, THAP1, GZMB, FAAP24, ZNF570, PBDC1, ELK3, H2BC9, TCN1, HSBP1L1, H1-2, GGT1, ANKLE1, H4C6, OBP2B, SLC35G1, SIX5, RCC1, JAK1, TMPRSS3,
RBM6, ZNF565, ELOB, LINC01144, ZNF491, C1GALT1C1, VWA5B1, DCXR, H2BC15, SPDYE2, PTGDR, SKOR1, LRIT1, ABCA4, IL18BP, AUTS2, CCDC157, LONRF3, TMEM102, ZNF843, POLR2J2, ZNF213, C5orf46, VRTN, NHLH2,
H2BC11, CBLC, HDHD5-AS1, CACTIN, ARID3A, NCAPH, ATP1A1-AS1, RIPK1, GALP, UCMA, GLIS2, MAX, SCN4A, MAGEA5P, NCR1, SSX5, MTRR, H1-4, H2BC7, LMOD2, CWC15, PHF12, INTS12, MAGEC2, RBM22,
LMNTD2, ZNF672, PLA2G5, DCD, YIF1B, H2BC3, CSF1, ALG3, IFT20, KIR3DL1, TMEM201, LGALS7, ZNF157, LRRC72, POFUT1, NPY6RP, RUFY1, NAIF1, LOC100128361, C16orf54, ZMIZ1, H2BC17, H1-3, SLC22A25, PRND,
MCM3, PLEKHN1, DNAI2, CCDC134, NAPSA, LOC100129831, DNAJC3, MMP25, GRB7, FTSJ3, LCN9, LEFTY2, H2BC26, PHKA2, TGIF2, CNKSR1, CA12, METTL18, SPI1, IGFALS, UCN3, TCF23, RUVBL1, DNAAF3, INSL4,
PRICKLE3, FREY1, TZMP1, AMIGO3, MIMS2, PLEKHG7, GALNT5, ACSM1
